Organism: Mus musculus
Source: MSigDB 2026.2.Mm, GO cellular component

Members (24):
- Bcas2 (BCAS2 pre-mRNA processing factor)
- Cdc5l (cell division cycle 5-like)
- Cdc5lrt8 (cell division cycle 5 like, retrotransposed 8)
- Cdc5lrt9 (cell division cycle 5 like, retrotransposed 9)
- Donson (downstream neighbor of SON)
- E2f6 (E2F transcription factor 6)
- Ercc5 (excision repair cross-complementing rodent repair deficiency, complementation group 5)
- Helb (helicase (DNA) B)
- Plrg1 (pleiotropic regulator 1)
- Pola1 (polymerase (DNA directed), alpha 1)
- Pola2 (polymerase (DNA directed), alpha 2)
- Pold1 (polymerase (DNA directed), delta 1, catalytic subunit)
- Pold2 (polymerase (DNA directed), delta 2, regulatory subunit)
- Pold3 (polymerase (DNA-directed), delta 3, accessory subunit)
- Pold4 (polymerase (DNA-directed), delta 4)
- Prim1 (DNA primase, p49 subunit)
- Prim2 (DNA primase, p58 subunit)
- Prpf19 (pre-mRNA processing factor 19)
- Rpa1 (replication protein A1)
- Rpa2 (replication protein A2)
- Rpa3 (replication protein A3)
- Smarcal1 (SNF2 related chromatin remodeling ATPase like 1)
- Tonsl (tonsoku-like, DNA repair protein)
- Xpa (xeroderma pigmentosum, complementation group A)

Gene list: GOCC_REPLISOME
replisome
Exact source: GO:0030894
